# Reduced muscle fiber alpha dystroglycan

Organism: Homo sapiens
Source: Human Phenotype Ontology gene annotations

Immunohistochemistry reveals reduced alpha dystroglycan protein in the muscle biopsy. Alpha-dystroglycan is a heavily glycosylated peripheral-membrane component of the dystrophin-associated glycoprotein complex (DAPC), which, in addition to laminin alpha2, binds perlecan and agrin in the extracellular matrix, whereas beta-dystroglycan, derived from the same gene, is a transmembrane protein that links to dystrophin intracellularly.

Genes with this phenotype in their diseases (11):
- FKRP (fukutin related protein): Congenital muscular dystrophy with intellectual disability (ORPHA:370968, very frequent); Congenital muscular dystrophy with cerebellar involvement (ORPHA:370959, very frequent); FKRP-related limb-girdle muscular dystrophy R9 (ORPHA:34515, very frequent); 1 more
- GMPPB (GDP-mannose pyrophosphorylase B): Congenital muscular dystrophy with intellectual disability (ORPHA:370968, very frequent); Congenital muscular dystrophy with cerebellar involvement (ORPHA:370959, very frequent)
- FKTN (fukutin): Congenital muscular dystrophy without intellectual disability (ORPHA:370980, frequent)
- POMT2 (protein O-mannosyltransferase 2): Congenital muscular dystrophy with intellectual disability (ORPHA:370968, very frequent); Congenital muscular dystrophy with cerebellar involvement (ORPHA:370959, very frequent); POMT2-related limb-girdle muscular dystrophy R14 (ORPHA:206559, very frequent)
- DAG1 (dystroglycan 1): Alpha-dystroglycan-related limb-girdle muscular dystrophy R16 (ORPHA:280333, very frequent)
- CRPPA (CDP-L-ribitol pyrophosphorylase A): Congenital muscular dystrophy without intellectual disability (ORPHA:370980, frequent)
- HMGCR (3-hydroxy-3-methylglutaryl-CoA reductase): muscular dystrophy, limb-girdle, autosomal recessive 28 (OMIM:620375, 1/1)
- POMGNT1 (protein O-linked mannose N-acetylglucosaminyltransferase 1 (beta 1,2-)): Congenital muscular dystrophy with cerebellar involvement (ORPHA:370959, very frequent)
- LARGE1 (LARGE xylosyl- and glucuronyltransferase 1): Congenital muscular dystrophy with intellectual disability (ORPHA:370968, very frequent)
- POMK (protein O-mannose kinase): Congenital muscular dystrophy with cerebellar involvement (ORPHA:370959, very frequent)
- POMT1 (protein O-mannosyltransferase 1): Congenital muscular dystrophy with intellectual disability (ORPHA:370968, very frequent); Congenital muscular dystrophy with cerebellar involvement (ORPHA:370959, very frequent); Congenital muscular dystrophy without intellectual disability (ORPHA:370980, frequent)

Identifier: HP:0030099
Synonyms: Reduced muscle fibre alpha dystroglycan
Parent terms: is a Abnormal muscle fiber alpha dystroglycan
